Organism: Homo sapiens
Source: Harmonizome dataset HMDB Metabolites of Enzymes
Set type: metabolite
Association: protein-metabolite associations by manual literature curation
Measurement: association by literature curation

Genes (108):
- MOGAT1 (monoacylglycerol O-acyltransferase 1)
- MOGAT3 (monoacylglycerol O-acyltransferase 3)
- CDS1 (CDP-diacylglycerol synthase 1)
- PLPP3 (phospholipid phosphatase 3)
- AKAP13 (A-kinase anchoring protein 13)
- PLCB4 (phospholipase C beta 4)
- PNPLA4 (patatin like domain 4, phospholipase and triacylglycerol lipase)
- GMIP (GEM interacting protein)
- PRKCA (protein kinase C alpha)
- PLCD1 (phospholipase C delta 1)
- ROCK2 (Rho associated coiled-coil containing protein kinase 2)
- PRKCE (protein kinase C epsilon)
- AGK (acylglycerol kinase)
- PLCZ1 (phospholipase C zeta 1)
- PLCH2 (phospholipase C eta 2)
- TRPC6 (transient receptor potential cation channel subfamily C member 6)
- PLPP2 (phospholipid phosphatase 2)
- RAF1 (Raf-1 proto-oncogene, serine/threonine kinase)
- BRAF (B-Raf proto-oncogene, serine/threonine kinase)
- PLEKHM1 (pleckstrin homology and RUN domain containing M1)
- CDIPT (CDP-diacylglycerol--inositol 3-phosphatidyltransferase)
- ROCK1 (Rho associated coiled-coil containing protein kinase 1)
- PLCB3 (phospholipase C beta 3)
- PNLIP (pancreatic lipase)
- SGMS1 (sphingomyelin synthase 1)
- DAGLA (diacylglycerol lipase alpha)
- LIPE (lipase E, hormone sensitive type)
- PRKCD (protein kinase C delta)
- DGAT2L6 (diacylglycerol O-acyltransferase 2 like 6)
- PLCB1 (phospholipase C beta 1)
- UNC13A (unc-13 homolog A)
- PNLIPRP3 (pancreatic lipase related protein 3)
- PLEKHM3 (pleckstrin homology domain containing M3)
- LIPG (lipase G, endothelial type)
- STAC3 (SH3 and cysteine rich domain 3)
- RAPGEF2 (Rap guanine nucleotide exchange factor 2)
- PRKCB (protein kinase C beta)
- DGAT1 (diacylglycerol O-acyltransferase 1)
- CIT (citron rho-interacting serine/threonine kinase)
- LIPF (lipase F, gastric type)
- DGAT2 (diacylglycerol O-acyltransferase 2)
- PNLIPRP2 (pancreatic lipase related protein 2 (gene/pseudogene))
- DGKK (diacylglycerol kinase kappa)
- RASGRP2 (RAS guanyl releasing protein 2)
- DGKE (diacylglycerol kinase epsilon)
- VAV3 (vav guanine nucleotide exchange factor 3)
- CDC42BPG (CDC42 binding protein kinase gamma)
- CEL (carboxyl ester lipase)
- SLC27A1 (solute carrier family 27 member 1)
- DGKI (diacylglycerol kinase iota)
- PLCB2 (phospholipase C beta 2)
- GAL3ST1 (galactose-3-O-sulfotransferase 1)
- ARHGEF2 (Rho/Rac guanine nucleotide exchange factor 2)
- PLCH1 (phospholipase C eta 1)
- ARHGAP29 (Rho GTPase activating protein 29)
- DEF8 (differentially expressed in FDCP 8 homolog)
- SGMS2 (sphingomyelin synthase 2)
- PRKD2 (protein kinase D2)
- PRKCZ (protein kinase C zeta)
- RASGRP4 (RAS guanyl releasing protein 4)
- ARHGEF28 (Rho guanine nucleotide exchange factor 28)
- RASSF1 (Ras association domain family member 1)
- DGKQ (diacylglycerol kinase theta)
- PLCG2 (phospholipase C gamma 2)
- PNLIPRP1 (pancreatic lipase related protein 1)
- PLCE1 (phospholipase C epsilon 1)
- AWAT1 (acyl-CoA wax alcohol acyltransferase 1)
- CHPT1 (choline phosphotransferase 1)
- CDC42BPA (CDC42 binding protein kinase alpha)
- KSR2 (kinase suppressor of ras 2)
- PRKCG (protein kinase C gamma)
- MYO9B (myosin IXB)
- LPL (lipoprotein lipase)
- PRKCH (protein kinase C eta)
- PLCG1 (phospholipase C gamma 1)
- ARHGAP45 (Rho GTPase activating protein 45)
- AWAT2 (acyl-CoA wax alcohol acyltransferase 2)
- TRPC3 (transient receptor potential cation channel subfamily C member 3)
- PRKCQ (protein kinase C theta)
- KSR1 (kinase suppressor of ras 1)
- UNC13B (unc-13 homolog B)
- PRKCI (protein kinase C iota)
- PLPP1 (phospholipid phosphatase 1)
- RASGRP1 (RAS guanyl releasing protein 1)
- UNC13C (unc-13 homolog C)
- PNPLA3 (patatin like domain 3, 1-acylglycerol-3-phosphate O-acyltransferase)
- PLCD3 (phospholipase C delta 3)
- PGS1 (phosphatidylglycerophosphate synthase 1)
- PRKD3 (protein kinase D3)
- LIPC (lipase C, hepatic type)
- DGKA (diacylglycerol kinase alpha)
- PRKD1 (protein kinase D1)
- PLCD4 (phospholipase C delta 4)
- PITPNM1 (phosphatidylinositol transfer protein membrane associated 1)
- ARAF (A-Raf proto-oncogene, serine/threonine kinase)
- VAV2 (vav guanine nucleotide exchange factor 2)
- TNS2 (tensin 2)
- CDC42BPB (CDC42 binding protein kinase beta)
- PNPLA2 (patatin like domain 2, triacylglycerol lipase)
- TRPC7 (transient receptor potential cation channel subfamily C member 7)
- DGKD (diacylglycerol kinase delta)
- MOGAT2 (monoacylglycerol O-acyltransferase 2)
- DAGLB (diacylglycerol lipase beta)
- DGKB (diacylglycerol kinase beta)
- DGKG (diacylglycerol kinase gamma)
- CDS2 (CDP-diacylglycerol synthase 2)
- DGKH (diacylglycerol kinase eta)
- PCYT1A (phosphate cytidylyltransferase 1A, choline)

Set: DG(22:1n9/0:0/18:2n6)
Link: http://www.hmdb.ca/metabolites/HMDB56253
